CALCR
Homo sapiens, Harmonizome dataset Pathway Commons Protein-Protein Interactions

calcitonin receptor. This gene encodes a high affinity receptor for the peptide hormone calcitonin and belongs to a subfamily of seven transmembrane-spanning G protein-coupled receptors. The encoded protein is involved in maintaining calcium homeostasis and in regulating osteoclast-mediated bone resorption. Polymorphisms in this gene have been associated with variations in bone mineral density and onset of osteoporosis. Alternate splicing results in multiple transcript variants. [provided by RefSeq, Sep 2009] (NCBI Entrez Gene Database, 799)

Link: http://www.ncbi.nlm.nih.gov/gene/799
Set type: interacting protein
Association: protein-protein associations from low-throughput or high-throughput protein-protein interaction data
Measurement: association by data aggregation

Genes (18):
LRP1 GPRASP2 TSHR GPRASP1 FLNA NUDCD3 RAMP3 CALCA APOB MLF2 RAMP1 CALM1 NUDC MBL2 THBS1 HSF2 TOPBP1 MLF1
